Organism: Homo sapiens
Source: GenCC gene-disease validity submissions

Genes (1):
- PDE6G (phosphodiesterase 6G): definitive (autosomal recessive, ClinGen) PMID:8638127 PMID:9756475

Disease: PDE6G-related retinopathy
Identifier: MONDO:1040034
